ZMIZ1
Homo sapiens, miEAA, TransmiR Transcription factors precursor

microRNAs (45):
hsa-mir-581, hsa-mir-648, hsa-mir-6513, hsa-mir-3143, hsa-mir-3189, hsa-mir-5047, hsa-mir-3190, hsa-mir-7705, hsa-mir-3675, hsa-mir-5697, hsa-mir-4485, hsa-mir-6741, hsa-mir-6504, hsa-mir-4441, hsa-mir-4524a, hsa-mir-486-1, hsa-mir-1248, hsa-mir-5684, hsa-mir-3191, hsa-mir-3648-2, hsa-mir-6077, hsa-mir-1205, hsa-mir-636, hsa-mir-4484, hsa-mir-3064,
hsa-mir-4766, hsa-mir-4252, hsa-mir-1302-5, hsa-mir-320a, hsa-mir-21, hsa-mir-10399, hsa-mir-4729, hsa-mir-555, hsa-mir-4257, hsa-mir-7854, hsa-mir-144, hsa-mir-451a, hsa-mir-11401, hsa-mir-10396a, hsa-mir-4706, hsa-mir-4639, hsa-mir-612, hsa-mir-4732, hsa-mir-5087, hsa-mir-6514
